# Wnt signaling, canonical pathway

Organism: Rattus norvegicus
Source: Rat Genome Database Pathway Ontology annotations
Evidence codes: IDA direct assay; IGI genetic interaction; ISO sequence orthology

The Wnt signaling pathway is involved in many developmental processes. In the conventional or canonical Wnt pathway, beta-catenin is a central component required for the transcriptional control of Wnt signaling target genes.

Genes annotated directly (63):
- Wnt7a (Wnt family member 7A): IGI PMID:16164600; ISO PMID:18765832
- Fzd1 (frizzled class receptor 1): ISO PMID:15923619
- Lgr4 (leucine-rich repeat-containing G protein-coupled receptor 4): ISO PMID:23085770
- Ctnnb1 (catenin beta 1): IDA PMID:16478782; IDA PMID:20042609; ISO from PID; 1 more
- Wls (Wnt ligand secretion mediator): ISO PMID:23439944
- Wnt9b (Wnt family member 9B): ISO PMID:18765832
- Wnt11 (Wnt family member 11): ISO PMID:18765832
- Rnf43 (ring finger protein 43): ISO PMID:23151663
- Sfrp4 (secreted frizzled-related protein 4): ISO PMID:23085770
- Tcf7l2 (transcription factor 7 like 2): ISO PMID:10528152
- Frzb (frizzled-related protein): ISO PMID:23085770
- Wnt1 (Wnt family member 1): ISO PMID:18765832; ISO PMID:20848229
- Csnk1a1 (casein kinase 1, alpha 1): ISO PMID:18432252
- Wnt5a (Wnt family member 5A): ISO PMID:18765832
- Sost (sclerostin): ISO PMID:23085770
- Tcf7 (transcription factor 7): ISO PMID:10528152
- Wnt5b (Wnt family member 5B): ISO PMID:18765832
- Wnt8b (Wnt family member 8B): ISO PMID:18765832
- Rspo3 (R-spondin 3): ISO PMID:23151663
- Crebbp (CREB binding lysine acetyltransferase): ISO PMID:16793760
- Kremen1 (kringle containing transmembrane protein 1): ISO PMID:17143291
- Wnt4 (Wnt family member 4): ISO PMID:18765832
- Rspo4 (R-spondin 4): ISO PMID:23151663
- Rspo2 (R-spondin 2): ISO PMID:23151663
- Apc (APC regulator of WNT signaling pathway): ISO from PID; ISO PMID:18432252
- Dkk1 (dickkopf WNT signaling pathway inhibitor 1): ISO PMID:17143291; ISO PMID:18432252
- Wnt10b (Wnt family member 10B): ISO PMID:16477437; ISO PMID:18765832
- Wnt6 (Wnt family member 6): ISO PMID:18765832
- Tcf7l1 (transcription factor 7 like 1): ISO PMID:10528152
- Csnk1g1 (casein kinase 1, gamma 1): ISO from PID; ISO PMID:18432252
- Rspo1 (R-spondin 1): ISO PMID:23151663
- Wnt9a (Wnt family member 9A): ISO PMID:16818445; ISO PMID:18765832
- Axin2 (axin 2): ISO PMID:18432252
- Dkk4 (dickkopf WNT signaling pathway inhibitor 4): ISO PMID:17143291
- Smarca4 (SWI/SNF related BAF chromatin remodeling complex subunit ATPase 4): ISO PMID:16793760
- Porcn (porcupine O-acyltransferase): ISO PMID:23439944
- Wnt2b (Wnt family member 2B): ISO PMID:18765832
- Wnt2 (Wnt family member 2): ISO PMID:18765832
- Wnt10a (Wnt family member 10A): ISO PMID:15789446; ISO PMID:18765832
- Dkk2 (dickkopf WNT signaling pathway inhibitor 2): ISO PMID:17143291
- Wnt16 (Wnt family member 16): ISO PMID:18765832
- Wnt3a (Wnt family member 3A): ISO from PID; ISO PMID:15789446; ISO PMID:18765832
- Gsk3b (glycogen synthase kinase 3 beta): IDA PMID:16478782; IDA PMID:20042609; ISO from PID; 1 more
- Lrp5 (LDL receptor related protein 5): ISO PMID:15923619; ISO PMID:18432252
- Sostdc1 (sclerostin domain containing 1): ISO PMID:23085770
- Wnt8a (Wnt family member 8A): ISO PMID:18765832
- Dvl1 (dishevelled segment polarity protein 1): IDA PMID:16478782; ISO from PID
- Lgr5 (leucine rich repeat containing G protein coupled receptor 5): ISO PMID:23085770
- Znrf3 (zinc and ring finger 3): ISO PMID:23151663
- Wnt3 (Wnt family member 3): ISO PMID:18765832
- Btrc (beta-transducin repeat containing E3 ubiquitin protein ligase): ISO PMID:18432252
- Tsc2 (TSC complex subunit 2): IDA PMID:12511557
- Lrp6 (LDL receptor related protein 6): ISO from PID; ISO PMID:18432252
- Fzd10 (frizzled class receptor 10): ISO PMID:15923619
- Axin1 (axin 1): ISO from PID; ISO PMID:18432252
- Sfrp1 (secreted frizzled-related protein 1): ISO PMID:23085770
- Sfrp5 (secreted frizzled-related protein 5): ISO PMID:23085770
- Ndp (norrin cystine knot growth factor NDP): ISO PMID:23085770
- Wif1 (Wnt inhibitory factor 1): ISO PMID:18432252
- Sfrp2 (secreted frizzled-related protein 2): ISO PMID:23085770
- Kremen2 (kringle containing transmembrane protein 2): ISO PMID:17143291
- Lef1 (lymphoid enhancer binding factor 1): ISO PMID:10528152; ISO PMID:18432252
- Wnt7b (Wnt family member 7B): IGI PMID:16164600; ISO PMID:15923619; ISO PMID:18765832

Genes annotated directly: ISO from PID (12):
- Cav1 (caveolin 1)
- Cul3 (cullin 3)
- Dvl2 (dishevelled segment polarity protein 2)
- Dvl3 (dishevelled segment polarity protein 3)
- Fzd5 (frizzled class receptor 5)
- Gsk3a (glycogen synthase kinase 3 alpha)
- Klhl12 (kelch-like family member 12)
- Nkd2 (NKD inhibitor of WNT signaling pathway 2)
- Pi4k2a (phosphatidylinositol 4-kinase type 2 alpha)
- Pip5k1b (phosphatidylinositol-4-phosphate 5-kinase type 1 beta)
- Ppp2r5a (protein phosphatase 2, regulatory subunit B', alpha)
- Ranbp3 (RAN binding protein 3)

Further genes annotated to more specific terms (1):
- Map3k1 (mitogen-activated protein kinase kinase kinase 1)

Identifier: PW:0000201
Parent terms: is a Wnt signaling pathway
Child terms with annotated genes: altered Wnt signaling, canonical pathway (8)
